Organism: Rattus norvegicus
Source: miEAA, miRBase Cluster precursor

microRNAs (7):
- rno-mir-290
- rno-mir-293
- rno-mir-291a
- rno-mir-295-1
- rno-mir-291b
- rno-mir-292
- rno-mir-294

microRNA set: chr1 64536623 64538785
